# Noninflammatory female genital disorders

Organism: Homo sapiens
Source: Enrichr library PheWeb 2019
Set type: genes mapped to variants associated with a trait
Resource: http://pheweb.sph.umich.edu/

Genes (21):
AC022431.2, ANK1, BMP4, BTG3, CDC42SE2, CDH18, CHORDC1, CIITA, HAPSTR1, KIF14, KLHL29, LARGE1, LINGO1, MUC5AC, NOX4, PLAGL1, SHISA6, SP3, SYT16, TAFA2, TMEM106B
